Organism: Homo sapiens
Source: Probes & Drugs

Targets (9):
- AKR1B1 (aldo-keto reductase family 1 member B): biochemical pActivity 5.85
- ADORA1 (adenosine A1 receptor): biochemical pActivity 5.92
- MAPT (microtubule associated protein tau): biochemical pActivity 4.4
- KDM4E (lysine demethylase 4E): biochemical pActivity 4.4
- POLB (DNA polymerase beta): biochemical pActivity 4.05
- HSD17B8 (hydroxysteroid 17-beta dehydrogenase 8): biochemical pActivity 4.16
- ADORA3 (adenosine A3 receptor): cellular pActivity 5.76
- DPP4 (dipeptidyl peptidase 4): biochemical pActivity 6.37
- ADORA2A (adenosine A2a receptor): biochemical pActivity 5.52

Compound: CIRSIMARITIN
